# guanosine-3',5'-bis(diphosphate) 3'-diphosphatase activity

Organism: Macaca mulatta
Source: Gene Ontology annotations
Aspect: molecular function
Evidence codes: IBA biological aspect of ancestor; IEA electronic annotation

Catalysis of the reaction: guanosine 3',5'-bis(diphosphate) + H2O = diphosphate + GDP + H+.

Genes annotated directly (1):
- HDDC3 (HD domain containing 3): enables, IBA; IEA

Identifier: GO:0008893
Synonyms: guanosine-3',5'-bis(diphosphate) 3'-diphosphohydrolase activity; guanosine-3',5'-bis(diphosphate) 3'-pyrophosphohydrolase activity
Parent terms: is a diphosphoric monoester hydrolase activity
